Relations of Homo sapiens AP2S1 in MSigDB transcription factor motif sets, through Pathway Commons

AP2S1 has its expression controlled by ELK1; STAT5A; STAT5B.